# Congenital abnormality of vein

Organism: Homo sapiens
Source: DisGeNET, all sources
Class: Congenital Abnormality

Score 0.3 or more (1):
TEK

Score 0.1 to 0.3 (8):
PIK3CA, GLMN, AKT1, GNAQ, KRIT1, ELN, PDCD10, CCM2

Score below 0.1, mostly text-mined (30):
PIK3CB, PIK3CD, PIK3CG, LGALS3, NTRK1, STAT1, ABL1, ANG, ANGPT1, ANGPT2, AR, VPS51, CDC42, MTOR, HTC2, MAP3K3, MTTP, PDCD1, PECAM1, PLG, SLC2A1, SMN1, SMN2, TAC1, TM7SF2,
TWIST1, VEGFA, CD274, AGGF1, MIR145

UMLS: C2937220
